NADH pyrophosphatase activity
Pseudomonas aeruginosa PAO1, Gene Ontology annotations

Catalysis of the reaction: NADH + H2O = AMP + NMNH + 2 H+.

Identifier: GO:0035529
Synonyms: NADH diphosphatase activity; NADH pyrophosphohydrolase activity
Parent terms: is a dinucleotide phosphatase activity
Aspect: molecular function
Evidence codes: IBA biological aspect of ancestor; IEA electronic annotation

Genes annotated directly (1):
- PA1823 (NADH pyrophosphatase): enables, IBA; IEA
